# Zfp959

Organism: Mus musculus
Source: miEAA, miRTarBase mature

microRNAs (8):
mmu-miR-129-1-3p, mmu-miR-129-2-3p, mmu-miR-1896, mmu-miR-3064-5p, mmu-miR-3085-3p, mmu-miR-3087-3p, mmu-miR-3470a, mmu-miR-590-3p
